Gene signatures from one study
Organism: Mus musculus
Source: MSigDB 2026.2.Mm, chemical and genetic perturbations

22 genes: Cd274, Cd38, Cdh2, Ctsc, F2r, Fam114a1, Fkbp10, Fkbp9, Fstl1, Gas1, Gpx8, Itgam, Mmp9, Nckap1, Plpp3, Prrx1, Sdc2, Sgk1, Sgpl1, Snx7, Wls, Xaf1
These are: Genes up-regulated H3K9me3 mediated senescence in mouse. Source: Supplementary Table 1 Core SUVARness signature genes in mice and men.
Set name: SUVARNESS_H3K9ME3_MEDIATED_SENESCENCE

Publication: Schleich K et al., PMID 32686676
Datasets: GSE134753
Abstract: SUVARness is a senescence-associated transcriptional signature derived from genes upregulated during therapy-induced senescence (TIS) in the Eµ-myc mouse lymphoma model. The signature was designed to represent the transcriptional opposite of senescence impairment caused by loss of the H3K9 methyltransferase Suv39h1, a key regulator of H3K9me3-dependent senescence. TIS-upregulated genes were initially identified from three independent mouse lymphomas (4146, 4936, and 5043), each profiled under native, 5-day adriamycin (ADR)-induced senescence, and ADR plus 4-hydroxytamoxifen (4-OHT) conditions (9 expression profiles in total). This TIS-upregulated gene set was subsequently evaluated by Gene Set Enrichment Analysis (GSEA) across mouse and human lymphoma datasets. The final core SUVARness signature consists of the 22 genes shared among the leading-edge subsets from these GSEA analyses, representing a conserved, proliferation-independent H3K9me3-mediated senescence program. Mouse genes were mapped to their human orthologs to generate a humanized signature that predicts favorable progression-free and overall survival in patients with diffuse large B-cell lymphoma (DLBCL).
